# Rara (retinoic acid receptor, alpha)

Organism: Mus musculus
Source: RegNetwork

Targets (109):
Fli1, Fus, Hoxa5, Flii, Ap2m1, Rps16, G3bp1, Slc18a3, Rxra, Rps12, Chat, Ewsr1, Rps26, Sh2d3c, Tuba3a, Rps4x, Rps25, Pura, Pthlh, Nsd1, Nkx2-1, Gnaq, Des, Ywhaz, Pcp2,
Ncoa1, Nme1, Alyref, Sirt1, Ddx5, Tgm2, Rbm3, Pramex1, Ngfr, Snd1, Scd1, Elob, Nr1h4, Ucp1, Eloc, Hnrnpu, Spi1, Vcp, Pou5f1, Ncoa2, Purb, Eif3a, Col1a2, Ccna1, Nabp2,
Ncor1, Nr2c1, Rps17, Hnrnpab, Nrip2, Actb, Ddx3x, Sfpq, Rps5, Psmc5, Rpsa, Flot2, Ywhab, Tgfbr3, Pabpc1, Aldh1a1, Zfp423, Trh, Rbp2, Rep1, Rps13, Hnrnpd, H1f0, Ctnnb1, Trim24,
Rpl23, Kcnd2, Kat2b, Tgif1, Vim, Ddx1, Ywhag, Eif3b, Ap2b1, Tgm1, Syncrip, Rps3, Hspa1b, Rara, Etv4, Hoxa1, Cnot9, Mdk, Lamb1, Nrip1, Ep300, Jup, Cryab, Grip1, Ap2a2,
Hoxa4, Rps19, Nono, Lgals12, Tmod1, Rps6, Ap2a1, Hoxb1, Snw1
